HSC-2
Homo sapiens, Harmonizome dataset COSMIC Cell Line Gene CNV Profiles

A immortal human mouth-derived cell line cell that has the characteristics: Human cell line derived from oral squamous cell carcinoma occurred in 69-yo, male patient. HLA-A 24/. TKG0487 (Deposited from Tohoku Univ.). (Cell Line Ontology, CLO_0051383)

Set type: cell line
Association: gene-cell line associations by copy number variation of gene across cell lines
Measurement: copy number variation by microarray

High copy number (25):
- PSPH (phosphoserine phosphatase)
- PHKG1 (phosphorylase kinase catalytic subunit gamma 1)
- CCT6A (chaperonin containing TCP1 subunit 6A)
- SUMF2 (sulfatase modifying factor 2)
- SNORA15 (small nucleolar RNA, H/ACA box 15)
- NUPR2 (nuclear protein 2, transcriptional regulator)
- CHCHD2 (coiled-coil-helix-coiled-coil-helix domain containing 2)
- MRPS17 (mitochondrial ribosomal protein S17)
- ZNF713 (zinc finger protein 713)
- NIPSNAP2 (nipsnap homolog 2)
- SEPTIN14 (septin 14)
- SNORA22 (small nucleolar RNA, H/ACA box 22)
- ZFP64 (ZFP64 zinc finger protein)
- DOK5 (docking protein 5)
- MIR4756 (microRNA 4756)
- TSHZ2 (teashirt zinc finger homeobox 2)
- CYP24A1 (cytochrome P450 family 24 subfamily A member 1)
- PFDN4 (prefoldin subunit 4)
- SUMO1P1 (SUMO1 pseudogene 1)
- BCAS1 (brain enriched myelin associated protein 1)
- ZNF217 (zinc finger protein 217)
- VOPP1 (VOPP1 WW domain binding protein)
- LANCL2 (LanC like glutathione S-transferase 2)
- EGFR-AS1 (EGFR antisense RNA 1)
- EGFR (epidermal growth factor receptor)

Low copy number (5):
OR2M5, ZNF672, PGBD2, ZNF692, ALG1L2
